Organism: Homo sapiens
Source: Harmonizome dataset HMDB Metabolites of Enzymes
Set type: metabolite
Association: protein-metabolite associations by manual literature curation
Measurement: association by literature curation

Genes (34):
- APOA1 (apolipoprotein A1)
- APOA4 (apolipoprotein A4)
- APOA5 (apolipoprotein A5)
- APOB (apolipoprotein B)
- APOC3 (apolipoprotein C3)
- APOE (apolipoprotein E)
- CD36 (CD36 molecule (CD36 blood group))
- CEL (carboxyl ester lipase)
- CES1 (carboxylesterase 1)
- CETP (cholesteryl ester transfer protein)
- CPT1A (carnitine palmitoyltransferase 1A)
- CPT1B (carnitine palmitoyltransferase 1B)
- CPT2 (carnitine palmitoyltransferase 2)
- DGAT1 (diacylglycerol O-acyltransferase 1)
- DGAT2 (diacylglycerol O-acyltransferase 2)
- LIPA (lipase A, lysosomal acid type)
- LIPC (lipase C, hepatic type)
- LIPE (lipase E, hormone sensitive type)
- LIPF (lipase F, gastric type)
- LIPG (lipase G, endothelial type)
- LPL (lipoprotein lipase)
- MGLL (monoglyceride lipase)
- MOGAT1 (monoacylglycerol O-acyltransferase 1)
- MOGAT2 (monoacylglycerol O-acyltransferase 2)
- MOGAT3 (monoacylglycerol O-acyltransferase 3)
- MTTP (microsomal triglyceride transfer protein)
- P4HB (prolyl 4-hydroxylase subunit beta)
- PLB1 (phospholipase B1)
- PNLIP (pancreatic lipase)
- PNLIPRP1 (pancreatic lipase related protein 1)
- PNLIPRP2 (pancreatic lipase related protein 2 (gene/pseudogene))
- PNPLA3 (patatin like domain 3, 1-acylglycerol-3-phosphate O-acyltransferase)
- PNPLA4 (patatin like domain 4, phospholipase and triacylglycerol lipase)
- SLC27A1 (solute carrier family 27 member 1)

Gene list: TG(22:2(13Z,16Z)/18:3(6Z,9Z,12Z)/22:4(7Z,10Z,13Z,16Z))
Link: http://www.hmdb.ca/metabolites/HMDB54502
